NuA4 histone acetyltransferase complex
Caenorhabditis elegans, Gene Ontology annotations

A complex having histone acetylase activity on chromatin, as well as ATPase, DNA helicase and structural DNA binding activities. The complex is thought to be involved in double-strand DNA break repair. Subunits of the human complex include HTATIP/TIP60, TRRAP, RUVBL1, BUVBL2, beta-actin and BAF53/ACTL6A. In yeast, the complex has 13 subunits, including the catalytic subunit Esa1 (homologous to human Tip60).

Identifier: GO:0035267
Synonyms: TIP60 histone acetylase complex; TIP60 histone acetyltransferase complex
Parent terms: is a H4/H2A histone acetyltransferase complex
Aspect: cellular component
Evidence codes: IBA biological aspect of ancestor; IEA electronic annotation

Genes annotated directly (3):
- ekl-4 (DNA methyltransferase 1-associated protein 1): part of, IEA; IBA
- epc-1 (Enhancer of polycomb-like protein): part of, IEA; IBA
- ZK1127.3 (EAF7 family protein): part of, IBA; IEA

Genes annotated directly: part of, IBA (13):
- Y43H11AL.1 (ING domain-containing protein;PHD-type domain-containing protein)
- Y105E8B.7 (YEATS domain-containing protein)
- cec-7 (Chromo domain-containing protein)
- mrg-1 (Mortality factor related protein 1)
- swsn-6 (Actin-related protein 4)
- ing-3 (Inhibitor of growth protein)
- trr-1 (Transcription-associated protein 1)
- B0025.4 (Chromatin modification-related protein MEAF6)
- lsy-13 (ING family member lsy-13)
- mys-2 (Histone acetyltransferase)
- mys-1 (Histone acetyltransferase Tip60 homolog)
- gfl-1 (YEATS domain-containing protein)
- F59E12.1 (Bromo domain-containing protein)
